histone H1N76/N77 asparagine deamidase activity
Bos taurus, Gene Ontology annotations

Catalysis of the reaction: histone H1 L-asparagine [positions 76 and 77] + H2O = histone H1 L-aspartate [positions 76 and 77] + NH4+.

Identifier: GO:0160264
Parent terms: is a histone H1 asparagine deamidase activity
Aspect: molecular function
Evidence codes: IEA electronic annotation

Genes annotated directly (1):
- CTPS1 (CTP synthase 1): enables, IEA
